negative regulation of glycogen catabolic process
Bos taurus, Gene Ontology annotations

Any process that stops, prevents, or reduces the frequency, rate or extent of the chemical reactions and pathways resulting in the breakdown of glycogen.

Identifier: GO:0045818
Synonyms: down regulation of glycogen catabolic process; down-regulation of glycogen catabolic process; downregulation of glycogen catabolic process; negative regulation of glycogen breakdown; negative regulation of glycogen catabolism; negative regulation of glycogen degradation
Parent terms: is a regulation of glycogen catabolic process; is a negative regulation of catabolic process; is a negative regulation of glycogen metabolic process
Regulates: negatively regulates glycogen catabolic process
Aspect: biological process
Evidence codes: IEA electronic annotation

Genes annotated directly (1):
- PPP1R3B (protein phosphatase 1 regulatory subunit 3B): involved in, IEA
